microtubule cytoskeleton organization
Saccharomyces cerevisiae S288C, Gene Ontology annotations

A process that is carried out at the cellular level which results in the assembly, arrangement of constituent parts, or disassembly of cytoskeletal structures comprising microtubules and their associated proteins.

Identifier: GO:0000226
Synonyms: microtubule cytoskeleton organisation
Parent terms: is a cytoskeleton organization; is a microtubule-based process
Child terms with annotated genes: microtubule bundle formation (1); microtubule nucleation (10); spindle organization (46); establishment or maintenance of microtubule cytoskeleton polarity (1); microtubule organizing center organization (25); microtubule polymerization or depolymerization (14); cytoplasmic microtubule organization (9); microtubule anchoring (2); microtubule severing (2); establishment of spindle localization (22); microtubule cytoskeleton organization involved in mitosis (51)
Aspect: biological process
Evidence codes: IBA biological aspect of ancestor; IEA electronic annotation; IMP mutant phenotype

Genes annotated directly (10):
- ABM1 (Abm1p): involved in, IMP PMID:10628851
- ARC35 (Arc35p): involved in, IMP PMID:14554195
- ASE1 (Ase1p): involved in, IEA; IBA
- LIA1 (deoxyhypusine monooxygenase): involved in, IMP PMID:14767070
- NUM1 (Num1p): involved in, IMP PMID:11121446; IBA
- SPC97 (gamma-tubulin-complex subunit SPC97): involved in, IEA
- SPC98 (Spc98p): involved in, IEA
- STU1 (Stu1p): involved in, IEA
- TUB1 (alpha-tubulin TUB1): involved in, IMP PMID:21888381; IBA
- TUB2 (beta-tubulin): involved in, IMP PMID:21888381; IBA

Genes annotated directly: involved in, IBA (7):
- TUB3 (alpha-tubulin TUB3)
- CDC31 (centrin)
- CDC14 (phosphoprotein phosphatase CDC14)
- CMD1 (calmodulin)
- PAC2 (Pac2p)
- CIN1 (Cin1p)
- CIN2 (GTPase-activating protein CIN2)

Complexes and other annotated entities (1):
- Tubulin alpha-beta heterodimeric complex, TUB1 variant: involved in, IMP PMID:21888381

Further genes annotated to more specific terms (78):
ARP1, ARP10, BBP1, BIK1, BIM1, BIR1, BNI1, BUD14, BUD6, CBF2, CDC15, CDC28, CDC37, CDC48, CDC5, CIK1, CIN8, CLB1, CNM67, DMA1, DMA2, DSK2, DYN1, DYN2, DYN3,
FIN1, HCM1, IPL1, IRC15, JNM1, KAR1, KAR3, KAR9, KIP1, KIP2, KIP3, LDB18, MIF2, MIH1, MLP2, MPS1, MPS2, MPS3, MYO2, NBP1, NDC1, NIP100, NPL4, NUD1, NUF2,
PAC1, PAC11, POM152, POM34, RRD1, RRD2, SAP1, SFI1, SHE1, SHP1, SLK19, SNF1, SPC110, SPC29, SPC42, SPC72, SPO1, SPS1, STU2, TEM1, TPD3, TUB4, TVP38, UBC9, VIK1,
YBP2, YHS7, YTA6
